Curated Gene Ontology annotations of one organism
Evidence codes: ISS sequence or structural similarity

glycerol metabolic process (biological process, GO:0006071)
- glpK (Glycerol kinase): involved in, ISS

glycerol kinase activity (molecular function, GO:0004370)
- glpK: enables, ISS

Organism: Streptococcus pyogenes MGAS9429
